Enterococcus faecium DO: curated Gene Ontology annotations
Source: UniProt-GOA
Evidence codes: EXP inferred from experiment; IDA direct assay; IPI physical interaction

identical protein binding (molecular function, GO:0042802)
- murI (Glutamate racemase): enables, IPI with UniProtKB:Q3XZW8 PMID:17568739

phosphotransferase activity, alcohol group as acceptor (molecular function, GO:0016773)
- HMPREF0351_12196 (Probable ketoamine kinase HMPREF0351_12196): enables, IDA PMID:17681011

protein-ribulosamine 3-kinase activity (molecular function, GO:0102193)
- HMPREF0351_12196: enables, EXP PMID:17681011
